Organism: Bos taurus
Source: Gene Ontology annotations
Aspect: biological process
Evidence codes: IEA electronic annotation; ISS sequence or structural similarity

Genes annotated directly (3):
- MEF2C (myocyte enhancer factor 2C): involved in, ISS
- MTSS1 (MTSS I-BAR domain containing 1): involved in, ISS
- PKD2 (polycystin 2, transient receptor potential cation channel): involved in, IEA

Further genes annotated to more specific terms (24):
- BMP4 (bone morphogenetic protein 4)
- CITED1 (Cbp/p300 interacting transactivator with Glu/Asp rich carboxy-terminal domain 1)
- FGF1 (fibroblast growth factor 1)
- FGF2 (fibroblast growth factor 2)
- GATA3 (GATA binding protein 3)
- GREM1 (gremlin 1, DAN family BMP antagonist)
- HES1 (hes family bHLH transcription factor 1)
- HOXA11 (homeobox A11)
- HS3ST3A1 (heparan sulfate-glucosamine 3-sulfotransferase 3A1)
- HS3ST3B1 (heparan sulfate-glucosamine 3-sulfotransferase 3B1)
- IRX1 (iroquois homeobox 1)
- IRX2 (iroquois homeobox 2)
- IRX3 (iroquois homeobox 3)
- KLHL3 (kelch like family member 3)
- LGR4 (leucine rich repeat containing G protein-coupled receptor 4)
- NOG (noggin)
- OSR1 (odd-skipped related transcription factor 1)
- PAX2 (paired box 2)
- PKD1 (polycystin 1, transient receptor potential channel interacting)
- SIX1 (SIX homeobox 1)
- TCF21 (transcription factor 21)
- TMEM59L (transmembrane protein 59 like)
- WNK4 (WNK lysine deficient protein kinase 4)
- WT1 (WT1 transcription factor)

GO term: renal tubule morphogenesis
The process in which the renal tubule is generated by specification of cell fate, through the maintenance of cell polarity, regulated cell proliferation and morphogenetic cell rearrangements, shape changes and growth. A renal tubule is a tube that filters, re-absorbs and secretes substances to rid an organism of waste and to play a role in fluid homeostasis.
Identifier: GO:0061333
Parent terms: is a epithelial tube morphogenesis; part of renal tubule development
Child terms with annotated genes: nephron tubule morphogenesis (24); epithelial cell proliferation involved in renal tubule morphogenesis (2)
